# REL (REL proto-oncogene, NF-kB subunit)

Organism: Homo sapiens
Source: ChEA3 tissue library, adipose
Content: genes co-expressed with the factor in samples of this tissue

Co-expressed genes (300):
KYNU, ZC3H11D, C4BPB, CCDC125, ATP10B, UNC80, INTU, NOPCHAP1, MTRFR, CCDC122, WDPCP, ZNF670-ZNF695, HELB, HTN1, SHISA9, RPAP2, GADL1, CYB5R5, FRK, TEX9, CCDC30, LINC02898, RP11-455G16.1, ADGRF1, ANKRD36BP2,
PGM5P2, SPINK9, CYB5R4, FAM228B, AL023806.1, ODF2L, PDE6A, MYLK3, OLA1P3, ASB3, NEDD4, AKR1B15, AC008072.1, VPS13B, SLFN12L, SFT2D2, CYP3A5, STK33, TCAF2, GLB1L3, XRCC2, MAB21L3, RP11-484L7.2, IYD, FAM241A,
ACSM2A, ZFP42, INO80C, RP11-169L17.3, MIPOL1, CNKSR3, ZNF519, KIAA2012, ZNF814, TBC1D32, HTRA4, PATE4, MCF2L2, CTCFL, SLC27A5, RASEF, AGO3, RDH16, SLC35E3, NPAP1, FSIP2, ZSCAN30, TNFRSF9, RPS6KA5, WTIP,
TMEM212, RP11-124L9.2, CFAP251, HTN3, ALG11, KPNA5, RNFT2, ATP9B, HYKK, RP5-1000K24.2, FGF13, C12orf76, PARP15, C2orf81, ATXN3, POTEC, RP11-10O17.1, MPV17L, OPHN1, EPPIN, RP11-526A4.1, ABCC9, ZKSCAN3, EYS, KLRD1,
ACSM2B, ABI2, KCNJ6, NOS1, PRDM7, TPH2, TMEM236, NCMAP, TTC34, SULT1B1, KIAA1328, SPTLC3, POU2AF1, RP11-153M7.3, DPY19L2P2, C2CD3, UGT1A1, ANXA13, OR7D2, ERVW-1, PPP5D1P, KCNV1, EFHC1, NBPF9, ZNF562,
ADAMTSL3, SMAD2, CA5A, LDHAL6CP, SH2D3A, RBM28, KIF6, C4orf36, SPDYE16, ANKLE1, CTD-2311M21.2, ZNF713, CEACAM8, GYG2P1, GALR1, RP11-536C10.3, FAM227A, GPR82, KMT2A, UGT8, BLOC1S6, FTO, SLC6A20, LRRC57, WFDC1,
ASTN2, CFAP97D1, TMEM45A, MDM4, FBXO15, CYSLTR1, BEST3, RP11-231P20.2, ZNF471, BAZ2B, UTS2B, DCDC1, MBD5, CCDC144A, ZNF660, CFAP69, ZNF665, ACBD7, CDC20B, MAS1, FAM47E, DNAH7, RP11-44D5.1, ZNF793, ALOX12P2,
DENND2C, ZNF445, RILPL2, TMEM182, GABPB2, ST8SIA5, OR7E94P, ZNF470, SPEF2, FBXL20, ANKRD36B, ZNF347, SGSM1, MYORG, PCDHA4, FUT2, ZNF264, KCNA7, ZNF620, OR11A1, ZNF774, SPIB, USP8, HYPK, ARHGEF9,
TFPI, GSG1, C5AR2, C12orf60, CFAP54, ZNF493, STMND1, ANKRD20A19P, NHSL2, CDKL5, ZNF554, HLA-DQA1, TBC1D8B, L2HGDH, CFAP74, CHP2, PEX26, CMSS1, LRRC74B, HSD17B2, KMT2C, AGBL1, NRDE2, PDZD9, FCAR,
ORC4, LIN28A, CFLAR, LPAL2, ACKR2, SHPRH, TCF23, HAMP, RP11-203I2.2, ZNF675, PCDHB11, POTEI, FBXL2, TSPAN19, BCAS4, BPTF, SEC14L6, WDR72, NIBAN3, AC012513.4, RP1-76C18.1, ZC3H12D, SSBP2, GOSR1, ZNF585B,
KIR3DX1, CFAP92, LGSN, P2RX5-TAX1BP3, MORC4, RP11-188C12.2, RP11-386I23.1, BRD10, LRRK1, IDO2, OPRM1, KMT2E, NWD1, ABHD12B, ZNF556, SLC60A2, TRIM73, LPP, ADAM32, MTCO1P1, FCRL5, CTB-134H23.3, SLCO1A2, UBN2, SACK1F,
PRRC2C, ALMS1, ADGRD2, CATSPER2, RP11-9J18.1, NFX1, UTRN, SPIRE2, PXYLP1, PEAK1, CCDC171, USF3, ZNF667, MLANA, LETM2, SKINT1L, PACRGL, ASH1L, SPC25, ADAM3A, CCDC169, MROH7, ZNF431, DRC8, GOLGB1
